Organism: Homo sapiens
Source: Gene Ontology annotations
Aspect: biological process
Further genes annotated only to more specific terms: 336
Evidence codes: IBA biological aspect of ancestor; IDA direct assay; IEA electronic annotation; IMP mutant phenotype; TAS traceable author statement

Genes annotated directly (10):
- CDKN1B (cyclin dependent kinase inhibitor 1B): involved in, IEA
- DDB1 (damage specific DNA binding protein 1): involved in, IMP PMID:17088560
- ERCC2 (ERCC excision repair 2, TFIIH core complex helicase subunit): involved in, IMP PMID:17088560
- ERCC3 (ERCC excision repair 3, TFIIH core complex helicase subunit): involved in, IMP PMID:17088560
- MAD1L1 (mitotic arrest deficient 1 like 1): involved in, IEA
- NEK11 (NIMA related kinase 11): involved in, IMP PMID:12154088; IBA
- PLK1 (polo like kinase 1): involved in, TAS
- TFAP4 (transcription factor AP-4): involved in, IDA PMID:18818310
- UBD (ubiquitin like modifier D): involved in, IMP PMID:16495226
- XPC (XPC complex subunit, DNA damage recognition and repair factor): involved in, IMP PMID:17088560

GO term: regulation of mitotic cell cycle phase transition
Any process that modulates the frequency, rate or extent of mitotic cell cycle phase transition.
Identifier: GO:1901990
Synonyms: mitotic cell cycle control
Parent terms: is a regulation of mitotic cell cycle; is a regulation of cell cycle phase transition
Regulates: regulates mitotic cell cycle phase transition
Child terms with annotated genes: regulation of exit from mitosis (15); regulation of G2/M transition of mitotic cell cycle (95); regulation of mitotic metaphase/anaphase transition (101); negative regulation of mitotic cell cycle phase transition (165); positive regulation of mitotic cell cycle phase transition (91); regulation of G1/S transition of mitotic cell cycle (176)
